# cfa-miR-8889

Organism: Canis lupus familiaris
Source: miRDB v6.0
Method: targets predicted by MirTarget, scored from 50 to 100; a score above 80 is most likely real

Predicted targets, score 80 to 90 (5):
- SUN1 (Sad1 and UNC84 domain containing 1)
- GRPR (gastrin releasing peptide receptor)
- FBXO42 (F-box protein 42)
- NUTF2 (nuclear transport factor 2)
- AQP2 (aquaporin 2)

Transcript models since retired from RefSeq, score 80 or more (5):
XM_005621211, XM_014117365, XM_014114077, XM_005621207, XM_014114350
